Organism: Pseudomonas aeruginosa PAO1
Source: Gene Ontology annotations
Aspect: biological process
Evidence codes: IBA biological aspect of ancestor

Genes annotated directly (1):
- glnA (glutamine synthetase): involved in, IBA

Further genes annotated to more specific terms (2):
- gltB (glutamate synthase subunit alpha)
- PA3602 (hypothetical protein)

GO term: nitrogen utilization
A series of processes that forms an integrated mechanism by which a cell or an organism detects the depletion of primary nitrogen source, usually ammonia, and then activates genes to scavenge the last traces of the primary nitrogen source and to transport and metabolize alternative nitrogen sources. The utilization process begins when the cell or organism detects nitrogen levels, includes the activation of genes whose products detect, transport or metabolize nitrogen-containing substances, and ends when nitrogen is incorporated into the cell or organism's metabolism.
Identifier: GO:0019740
Parent terms: is a response to nutrient levels; is a intracellular nitrogen homeostasis
Child terms with annotated genes: ammonia assimilation cycle (2)
